molar root
Mus musculus, Alliance of Genome Resources curated wild-type expression

Identifier: EMAPA:37948
Parent terms: is a tooth root; part of molar
Aspect: anatomical structure

Genes expressed here (4):
- Ptn (pleiotrophin): (TS28, immunohistochemistry) PMID:22382872
- Postn (periostin, osteoblast specific factor): (TS28, immunohistochemistry) PMID:15042709
- Axin2 (axin 2): (TS28, knock-in reporter) PMID:19653310
- Hspg2 (perlecan (heparan sulfate proteoglycan 2)): (TS28, RNA in situ) PMID:15928325
